Disease: drug allergy
Species: Rattus norvegicus
Database: Alliance of Genome Resources disease annotations
Description: An allergic disease that is triggered by a drug.
Identifier: DOID:0060500
Synonyms: Drug Allergies; Drug Hypersensitivities; Drug Hypersensitivity
Parent terms: is a allergic disease; is a Drug-Related Side Effects and Adverse Reactions
Child terms with annotated genes: aspirin allergy (1); poor metabolism of thiopurines (2); aspirin-induced respiratory disease (28); Drug Eruptions (22)
Evidence codes: IEA electronic annotation

Associated genes (14):
- Cyp2c24 (cytochrome P450, family 2, subfamily c, polypeptide 24): implicated via orthology, IEA based on CYP2C19 (Hsa)
- Cyp2c55 (cytochrome P450, family 2, subfamily c, polypeptide 55): implicated via orthology, IEA based on CYP2C19 (Hsa)
- Cyp2c6 (cytochrome P450, family 2, subfamily C, polypeptide 6): implicated via orthology, IEA based on CYP2C19 (Hsa)
- Cyp2c66 (cytochrome P450, family 2, subfamily c, polypeptide 66): implicated via orthology, IEA based on CYP2C19 (Hsa)
- Gstm1 (glutathione S-transferase mu 1): implicated via orthology, IEA based on GSTM1 (Hsa)
- Gstm2 (glutathione S-transferase mu 2): implicated via orthology, IEA based on GSTM1 (Hsa)
- Gstp1 (glutathione S-transferase pi 1): implicated via orthology, IEA based on GSTP1 (Hsa)
- Gstt1 (glutathione S-transferase theta 1): implicated via orthology, IEA based on GSTT1 (Hsa)
- Hspa1l (heat shock protein family A (Hsp70) member 1 like): implicated via orthology, IEA based on HSPA1L (Hsa)
- Il1b (interleukin 1 beta): implicated via orthology, IEA based on IL1B (Hsa)
- Il1rn (interleukin 1 receptor antagonist): implicated via orthology, IEA based on IL1RN (Hsa)
- Il2 (interleukin 2): implicated via orthology, IEA based on IL2 (Hsa)
- Kdr (kinase insert domain receptor): implicated via orthology, IEA based on KDR (Hsa)
- RT1-Ba (RT1 class II, locus Ba): implicated via orthology, IEA based on HLA-DQA1 (Hsa)

Further genes annotated to more specific terms (47):
RT1-CE2, Nfkbiz, Lta, RT1-Bb, Fancc, Ptger2, Nos2, RT1-CE11, RT1-S3, Clu, RT1-A1, RT1-CE16, Ptger3, Tap2, RT1-Db1, Hspa1b, Ptgdr2, Ltc4s, Vdr, Cfb, RT1-M10-ps4, RT1-M2, RT1-A2, H2-m10.6l, Cacng6,
RT1-CE14, Ptgdr, C3, RT1-B, Ptgir, Nudt15, Tpmt, Tbxa2r, Cysltr1, Il4, Ccr3, Ptger4, Ptgfr, Tnf, Spink5, Alox5, RT1-Db2, RT1-CE1, Cysltr2, Ptgs2, Tbx21, Ptgdrl1
